# KLM-1

Organism: Homo sapiens
Source: Harmonizome dataset Klijn et al., Nat. Biotechnol., 2015 Cell Line Gene Expression Profiles
Set type: cell line
Association: gene-cell line associations by differential expression of gene across cell lines
Measurement: gene expression by RNA-seq

A immortal human cell line cell that has the characteristics: Human cell line derived from pancreatic cancer. RCB1972 is derived from the same patient. TKG0490 (Deposited from Tohoku Univ.). (Cell Line Ontology, CLO_0050104)

High expression (423):
PRICKLE3, DUSP11, EXOC6B, CCDC120, SERINC2, UBA3, SLC35A2, TEX261, GRIPAP1, ZDHHC12, OTUD5, YBX3, ZNF488, PPP1R13L, PGAP2, TTC31, CYP1A1, NAT10, VAPA, PPP4R1, PACSIN3, UNG, RALBP1, NR4A2, ACCS,
PLP2, TUBB4B, GLTP, ZSWIM1, PFDN4, CDK16, NUP214, TMEM260, ARAF, POLR2J2, THOC1, UPK3BL1, POLR1A, SOX15, ZNF384, PSMA3, ATG13, PSMB2, CCDC22, PI4K2A, AP1B1, ELK1, SPPL3, NDUFB11, RHNO1,
DYNLL1, AMBRA1, UPK2, SUV39H1, TXK, ETAA1, SLC9A1, IMMT, CLSTN1, WDR54, CFAP263, MRPL51, CDC6, FTH1, SMYD5, BLCAP, ORMDL2, CORO6, SLC22A20P, USP14, PSMG2, ANAPC2, SPACA9, LOC100507033, DENR,
AATF, PTGES, CLTRN, SPATA33, HAP1, SNRNP27, SLC7A5, SLC27A4, FOXM1, LOC100506860, CCDC24, GID8, POLR2J3, MED22, PEDS1-UBE2V1, MKNK1, TPI1, CEL, MTMR1, RBM10, PLCB3, SAMD10, LPCAT4, ARTN, ZDHHC5,
HAS3, TOMM34, NHSL3, UBA1, CLIP1, SLC25A51, GPKOW, KCNJ5-AS1, DDX31, AFG3L2, PCNX3, UBE2L3, CAPN1, MORN3, DNAAF19, DLGAP1-AS1, TFE3, SLC3A2, ERAP1, RAD23B, VSIG10, DLK2, PLEKHG6, TIMM17B, PEX13,
NFYC, SPRYD3, PXN, CHMP2B, NDOR1, PHETA1, ARRDC1, MOB3C, PPL, PNCK, EI24, DHX35, TPRKB, CDC23, FRMD4B, MOCS3, PRMT2IP, UTP14A, JUP, PTPN2, STK3, GSDMA, RNR2, CABLES2, PAXX,
TMX2-CTNND1, TMEM69, APEX2, JADE2, OSCP1, VRK2, RPA3, FXYD5, TMEM40, TEP1, C2orf68, HUS1, NRAV, CTPS1, ZNF41, UBE2V1, WIPF2, MUC20, GTPBP8, MAP7D2, NUP37, CHTF8, SLC10A3, RRM1, NUTF2,
PXN-AS1, CTNND1, GRB7, PEDS1, CDCA3, CHMP3, EDC3, RTL10, BBS1, TMEM256-PLSCR3, COQ4, NCAPD2, RAB1A, VPS37C, BOLA3, CMTR2, CFL1, ABITRAM, NDC80, SLC35H1, MEAK7, KDM1A, TAF9, S100A11, OTUB1,
CTSV, CPTP, CSTPP1, KRT80, MYL12B, RHOF, FANCL, ARF3, TAPBPL, PQBP1, ITCH, ARFGAP2, TULP3, MTHFSD, MLF2, RNF103-CHMP3, CENPS-CORT, ZNF335, MRPL15, CENPS, MYL12A, EHMT1, CCT7, PUS10, TNS4,
ADGRG1, CCT4, CLMB, PIP4K2C, FXYD3, DUOX1, ODF2, CAST, AMHR2, PRDM11, CASC3, LINC01278, ADK, MED24, TMEM120B, RGS2, ZNF385A, EPB41L1, XPR1, CCDC87, NRARP, YWHAZ, PLD2, UBE4B, UBAP2,
RPL12, TINAGL1, ICMT-DT, PSMA1, AGO3, PNO1, COL17A1, CYSRT1, SLC2A8, CDT1, DRG1, SF3B4, GGCX, OSER1, INTS5, C1orf174, TIMCC, ARHGAP1, LINC01816, ABCA12, NRXN2, ARHGAP23, LOC100130547, MRPL35, TLE1,
RAE1, SH3GLB2, SIRPB2, ZNF341, DNAAF10, RFC5, CTNNA1, LOC100129361, SOX13, SLC2A6, MAGOHB, ZNF638, RAP2B, CSE1L, MITD1, LOC100127974, TSPAN6, SLC16A13, MRPS2, CIZ1, SKP1, BCO2, S100A10, SPATA2, PDHA1,
TRIM6-TRIM34, SFN, MRRF, NOC4L, ANKRD65, DDX27, RHOG, CNOT12, PLSCR3, NSUN2, TTLL5, MOB1A, TCOF1, PDP1, BRD3OS, TBCK, E2F4, RYBP, ZDHHC16, ELMO3, ZNHIT3, ATP2A2, SMS, DDX47, SLC29A3,
TRIM6, LOC100507424, SLC38A7, AMOTL1, ACKR2, TNFAIP2, RAB36, RNF19B, DPM1, HROB, TMEM39B, FGFR3, FAM110A, ADRM1, RAB31, MRPS9, CASC2, FIGNL1, TK1, EXOC3, TRIM45, RELA, MPP2, ATG3, TMEM254,
YWHAB, NIPAL1, NDE1, TMEM234, TFAP2C, SPOUT1, GOT2, KCMF1, CDH3, MALAT1, PNKD, IRF1, CDH23, LOC100653137, NOP2, ELF4, EBP, MROH6, SF1, ALKBH1, PRSS54, PAK6, CHD4, WWP2, TROAP,
TBC1D25, GPRC5A, RPL37, DGKA, STAMBP, USP11, ERG28, CDC42SE1, ZDHHC13, LOC100132240, PIERCE1, CHORDC1, FAT2, TMF1, ZBED5-AS1, PRECSIT, LPAR5, NAA40, TINCR, API5, RANBP10, ESRP2, WDR5, PTAFR, MANSC1,
VPS29, MINK1, STAU1, CD276, CTNNBIP1, DDX59, SLC25A5-AS1, CDK9, WDR13, TAPBP, SLC48A1, RBBP7, MTPAP, CHMP1B, C3orf38, OSTF1, PIGA, SLC9A7, SFR1, KLF10, TMEM138, PUM3, DYNLT3

Low expression (767):
ACAA1, MYD88, MRPS23, TEN1, LOC341056, UNK, MKKS, MRPL34, TSPOAP1-AS1, VEZF1, ACOX1, CIMIP7, SMAD4, TRIM72, SAP30BP, ZNF333, MRAP, MYH3, SRP68, DLEC1, ZFR2, ZNF91, DHPS, MICOS13, ELP2,
H4C5, SUPT4H1, TEN1-CDK3, LOC400099, NOSTRIN, GTF2H2C, SUZ12P1, GCSHP3, ZNF420, SULT1A3, ZNF25, MX1, EPC1, LOC100507373, MRPL54, ZNF253, IGIP, MIB1, ZNF714, LOC400590, PET100, ADGRL1, H3-5, TTC3P1, SEC61A2,
IL10RB-DT, ZACN, CSNK2A3, C10orf88, UBA5, SYNJ1, MINDY3, LOC90784, SOCS5, LYL1, ANKRD16, TMEM50B, ZNF506, ZNF100, LOC493754, KDM6A, MIR573, MIR4720, ANKS1B, C3orf49, TMEM183BP, RPS17, CD81, GALK1, ZNF85,
MCTS2, ZNF37A, HSD11B1L, ARSK, RHCE, CCNY, DNAJC1, SMG1P5, ZNF670, FECH, CCDC162P, ADAMTS4, ZNF248, POMZP3, FAM20A, ABCG5, MIR632, CFAP298, IFNAR2, SLC39A6, LRRC37B, SUMO1P3, BMI1, KIN, STKLD1,
MIR3917, ZNF565, TIMM29, NOMO3, PRPF18, NBPF11, MIR1307, POLH, H3-3B, EXOC7, SMIM7, NSUN6, ZNF607, MIR639, BSX, ZNF493, SNX17, MIR1244-1, GNG3, TRIM65, LRRC34, LOC100132272, MTR, ZNF837, LOC401052,
ZNF627, DCAF17, ZNF430, E2F6, RND2, LNPK, DOT1L, IFNAR1, ZNF738, LOC100506248, ZNF814, ZMYM5, RNF39, UBE2MP1, PNPT1, ZNF680, ANKRD26, ZMAT3, USP16, FCER1G, TMEM81, INO80C, MSH4, DCLRE1C, DPH3P1,
HNRNPA3P1, MKS1, POFUT3, MZT2A, RPL23AP82, TFPT, FAM156A, LOC645513, LSMEM1, PIGF, CLEC4A, COMMD3-BMI1, SRBD1, RASGRP4, ZNF93, ID2-AS1, ZNF197, ANP32A-IT1, ANKLE1, TMED1, SCAMP1, LDAH, BACE2, MIR4647, LOC100133091,
ICAM3, SGCE, EEF1AKMT2, BNIP3, ID2, GLI1, UBL5, PEAK1, SNORD58C, BABAM1, USP49, KRABD5, ZNF708, HOOK3, TTC3, PAXBP1-AS1, ZNF33A, ZNF428, NFYA, GTF2IRD1P1, FBXL19-AS1, URB1, MZT2B, FKBP7, CDHR5,
FTX, SOD1, RPS27, FBH1, SLX1A-SULT1A3, PHF7, ZKSCAN4, RFX7, LOC649330, CCDC175, GET1, DEAF1, RCAN1, MIS18A, ZNF850, P2RY11, ZNF726, YBEY, HTR2B, LOC339666, LOC100130856, ZNF124, HEMK2, RPL18A, STAM,
PPM1L, MRPL14, ZNF595, BMP6, FAM32A, CARF, PAXBP1, LOC171391, SPAST, CEP290, TMEM91, DKFZP586I1420, LTN1, HAUS1, VPS35L, PHACTR1, RARRES1, MIR4800, ZSCAN2, PPP3CC, MIR4426, KIAA1328, PIGN, RPL13AP5, SLC60A2,
SNORA59A, LOC100507071, DNALI1, SMAD2, SRRM5, VTN, RPP38-DT, PCBP4, BORCS8-MEF2B, REC8, HNRNPCL1, SEPHS1, SLC39A5, LINC01963, ATXN10, ZSCAN16-AS1, FAM133B, LOC100130691, STAB1, ZNF775, C18orf54, USE1, CIART, ADAM1A, MOB2,
MIR641, ZNF431, MX2, RHOQ, ZNF24, ARK2N, CCT6A3P, ZNF681, STPG4, KIF5B, ZNF184, ACMSD, PHOX2A, ZNF653, SNAPC2, EPCIP-AS1, PBLD, HCG18, LOC100289495, POGLUT1, CDK5RAP2, MLLT10, RPL23P8, ZNF678, MDS2,
KANK3, FAM53B, LOC100506634, ABHD17A, WDR7, GRIN3B, ILF3-DT, SDHAF4, MIR4641, NBPF8, MAPK14, TBR1, NAALADL1, ZNF671, GLS, LOC100128416, NOTCH4, LONP1, LOC729603, LARP4B, DDR2, CREM, ZNF791, TMEM80, CCNT2-AS1,
COX18, KEAP1, NDUFA13, GALK2, RNF8, ABHD1, ZNF852, ATP2A1, NFKBIL1, SEMA6C, CYP20A1, CLDN15, POLRMT, ROM1, ZNF571-AS1, C18ORF21, RPP38, LOC407835, RUNX1, LRP2BP, SPDYE3, RECQL5, SLC51A, SLX1A, STK16,
LMAN1, CLDN20, PIAS2, INO80E, ARID3C, UQCR11, METTL8, LINC00997, ZNF322, LOC100294033, ACAD11, FOXD2, SMIM20, TSTD3P, ZNF610, CUL2, PAPSS1, ZNF571, HNRNPA3, CREB3L2, MRPL38, ZNF383, LRRC37BP1, ITGA7, MIR3658,
GART, ZBTB32, CCT8, RIPK4, TAOK1, ARRDC3, NUDT5, SPATA31H1, TSSK6, IQCN, ZNF700, ZSCAN30, LOC100506458, PARD6G-AS1, NAA38, ACADM, LAMB2, ZNF564, MIR1292, EML5, IER3IP1, WDR37, MED26, USP24, ZNF490,
FBXO11, SEC23IP, HPDL, ZNF512, NUS1, TMEM169, SNHG32, ZNF438, PMS1, CARD8, OPN1SW, TMEM161A, QPCTL, IGFALS, RABGEF1, ITGA10, ANKAR, TIFA, AKAP8L, APOM, CTSW, ALKBH7, TASOR2, SAP30, ATP6AP1L,
ZNF805, B9D2, PTPN7, ZHX1, ACSBG2, WFDC21P, PSMD13, MIR621, RNF111, VKORC1L1, WASH7P, ZNF271P, ANKMY1, SECISBP2L, FRS3, ZEB1-AS1, GRIP2, NGRN, NAPEPLD, PEX6, FOXD2-AS1, BACH1, AGAP3, RPRD1A, SCLY,
N4BP2L1, CLN5, FHOD3, SCAPER, RASA2, TYW1B, ZEB1, PIN1, FAM184B, MIR4712, LOC100130357, LOC441242, ZNF699, ATE1OSP, LOC100506114, METTL25, ZNF154, ERN2, TXNRD3, ZNF669, SERAC1, MIR4442, AIDA, CELA2B, LOC400927,
N4BP2L2-IT2, FOXN2, MIRLET7BHG, FP6628, MAST3, MEGF9, LINC00926, TNK2-AS1, HYCC2, CARD8-AS1, MEIG1, RWDD2A, MIR3654, CDK3, ZNF8, ZNF557, ATP8B5P, MIR1909, STX10, TAS2R5, LCT, ZRANB1, LOC143666, CLHC1, RPSA2,
LOC145837, HNRNPA1P10, SETMAR, ZKSCAN3, GNPDA2, SATL1, DNAJC28, LOC728752, KDM4B, TMEM106A, KYAT3, DRC8, EIF2B4, ST7-OT4, MAMSTR, STAR, POU6F1, DGKD, ARHGAP17, PIH1D1, ECHDC1, COMMD3, EMC3-AS1, ZNF44, LOC730101,
AFG1L, FAM8A1, DNAJC9-AS1, RAD23A, TAPT1-AS1, DYRK1A, RAB30, PRR34-AS1, LOC100506679, MAP2K7, ZBTB8A, CELF3, ATP6V1G2, ZNF625-ZNF20, FKBP8, CACNB2, SPRN, KRI1, CCDC61, THUMPD2, LRP5L, FOXO3B, ASB1, CDKN2D, ZNF441,
LINC00852, TRIR, RPL17-C18orf32, TIMM13, B3GNT1, ATE1, SMIM5, PEX7, EMILIN1, ADAT2, OSBPL8, HCG25, ACADSB, NUDT4B, PRKD3, KDM8, CASD1, PRR34, CAPS, SNORD58B, EPS15L1, FAXDC2, TBX21, JMJD1C-AS1, SNURF,
PPM1B, CCDC163, FUZ, CLPP, CCT6A2P, GET3, SDHAP1, TET1, EFNB3, MBD1, RSAD1, TLK2, MTMR6, MSN, ZNF815P, RWDD2B, GUSBP4, FRMD3, DYNLL2, LAMB2P1, EPG5, VAMP4, TAF3, ACOX2, ADPRM,
BMPR1A, ZNF264, URB1-DT, LOC100653061, DPY19L1P1, SNRPN, SLC3A1, NAP1L4, DPP8, AAMDC, D2HGDH, PIK3C3, C19orf73, BCKDHB, TTLL1, LOC100130027, EIF4G3, CLIP3, MBLAC2, PTPN4, TMED10P1, MIR3916, TOB1-AS1, ZNF576, CYB5D2,
SCAF4, ST6GALNAC6, NUDT6, BMPR2, ZNF517, NR2C2AP, LOC100131691, MRPL23, LCORL, PRKRA, NDUFB7, OCEL1, TBCC, PECR, SLC13A4, MIA-RAB4B, ATP11B, ZBED3, APOBEC3B, PPP5D1P, PSTK, TMEM121B, CD79A, BORCS8, RAB4B,
SNORD84, GCDH, POLR3GL, ABHD18, FNIP2, TCF12, TIMM23B, ZNF230, ZNF397, NPIPB3, CIDECP1, SKP1P2, ZNF800, MACO1, TP53, CDIP1, UBAP1L, LOC401010, ARL5B, SLC25A12, ASTN2, SGK2, SMAD5-AS1, LOC100506325, MGC16142,
PEX12, MAML3, RPS10-NUDT3, POLR1HASP, NEK9, TFEB, DYM, MICU2, FRG1BP, HDGFL2, KANSL1L, FCGBP, ZNF101, USP6NL, RNF32, H2AC20, HAUS8, LOC100506235, ZNF236, RTTN, H2AC12, PHF10, LOC100506124, SIL1, RNF146,
MGC27345, KCTD20, RAB23, ATP11C, TBC1D16, SGTB, CDKN2C, TMEM220, SLC7A7, BTBD18, RNF170, WDR83, TXNDC15, MXD4, ZNF496, SLC35E1, ARHGEF9, NTHL1, PFKFB3, NACA2, BOLA1, SPCS2, SNORD59B, MIR630, LOC100093631,
MVB12A, DCP1B, ACBD5, TMEM192, SAP30L-AS1, MSRB2, EGFL8, GNL1, SLC43A3, LOC100134091, MFF, ZNF20, ERLEC1, CEP44, METTL21A, GPATCH11, TCF3, IKZF5, CRSP8P, MTX2, NNT-AS1, SERHL, BABAM2-AS1, PMS2P4, DHRS4-AS1,
MT-TW, DNM2, STIM2, CTSK, RPL17, ARHGAP21, HSF2, NDUFAF5, IDI2, MIR423, ZNF609, RAB28, SIRT3, SRPK2, SOS1, LINC00663, CUX1
